# GOBP_MULTIVESICULAR_BODY_ORGANIZATION

Organism: Mus musculus
Source: MSigDB 2026.2.Mm, GO biological process

multivesicular body organization

Members (20):
- Chmp1a (charged multivesicular body protein 1A)
- Chmp1b (charged multivesicular body protein 1B)
- Chmp1b2 (charged multivesicular body protein 1B2)
- Chmp2a (charged multivesicular body protein 2A)
- Chmp2b (charged multivesicular body protein 2B)
- Chmp3 (charged multivesicular body protein 3)
- Chmp4b (charged multivesicular body protein 4B)
- Chmp4c (charged multivesicular body protein 4C)
- Chmp5 (charged multivesicular body protein 5)
- Chmp6 (charged multivesicular body protein 6)
- Chmp7 (charged multivesicular body protein 7)
- Rab11a (RAB11A, member RAS oncogene family)
- Rab27a (RAB27A, member RAS oncogene family)
- Snf8 (SNF8, ESCRT-II complex subunit, homolog (S. cerevisiae))
- Stam (signal transducing adaptor molecule (SH3 domain and ITAM motif) 1)
- Stam2 (signal transducing adaptor molecule (SH3 domain and ITAM motif) 2)
- Vps37b (vacuolar protein sorting 37B)
- Vps37c (vacuolar protein sorting 37C)
- Vps4a (vacuolar protein sorting 4A)
- Vps4b (vacuolar protein sorting 4B)

Exact source: GO:0036257
